# Hyper-IgD Syndrome

Organism: Mus musculus
Source: SMPDB, Enrichment Map gene sets
Note: members projected from human orthologs

Genes (21):
Acat2 Cyp51 Dhcr24 Ebp Fdft1 Fdps Ggps1 Hmgcr Hsd17b7 Idi1 Lipa Lss Msmo1 Mvd Mvk Nsdhl Pmvk Sc5d Soat1 Sqle Tm7sf2

Identifier: SMP0000509
